Organism: Mus musculus
Source: miEAA, NPInter mature

microRNAs (3):
- mmu-miR-10a-5p
- mmu-miR-10b-5p
- mmu-miR-500-3p

microRNA set: NONMMUG018090
